# Hyperhomocysteinemia

Organism: Homo sapiens
Source: Harmonizome dataset DisGeNET Gene-Disease Associations
Set type: disease
Association: gene-disease associations curated from genetic association studies
Measurement: genetic association by data aggregation from genome-wide association and other genetic association studies

An amino acid metabolic disorder that involves an abnormally large level of homocysteine in the blood. (Human Disease Ontology, DOID_9279)

Genes (236):
ABCB1, ACE, ACTB, ADH5, AGER, AGT, AGTR1, AHCY, AIF1, AKT1, ALOX5, APC, APEX1, APOA1, APOE, APOH, APOM, APP, ATF3, ATM, ATP1A1, ATP1A2, BCHE, BCL2, BCS1L,
BHMT, BHMT2, BNIP3, BRCA1, CAD, CASP1, CASP3, CASR, CAT, CBS, CCL2, CCL5, CCR5, CD19, CD320, CD34, CD36, CDK9, CDKN1A, CFTR, CHDH, COX8A, CPB2, CRP, CTH,
CTSV, CUBN, CYP1A1, CYP2J2, DCTN4, DDAH1, DDAH2, DECR1, DES, DLG4, DMP1, DNMT1, DUOX1, DUOX2, DYRK1A, ECE1, EDNRA, ELN, ERBB2, ERO1A, EZH2, F10, F12, F2, F3,
F5, F8, FBN1, FOLH1, FOLR1, FOLR2, FOXO1, FTO, G6PD, GABPA, GFAP, GNMT, GORASP1, GPX1, GPX7, GRIA1, GRIN2A, GRIN2B, GRN, GSTM1, GSTT1, GTF2H1, HCAR2, HDAC3, HERPUD1,
HES1, HES5, HEY2, HLA-DMA, HMGB1, HMOX1, HSD11B1, HSF1, HSPA4, HSPA5, ICAM1, IFNG, IL17A, IL18, IL1B, IL37, IL6, JAK2, KDR, KHDRBS1, KLF4, KLK1, KLK3, KRT19, LDLR,
LOC102724560, LPA, MAP1LC3B, MAPK8, MAPT, MAT1A, MBL2, MBP, MCIDAS, MEF2C, MEFV, MMD, MMP13, MMP2, MMP3, MMP9, MMRN1, MRGPRD, MT-CO2, MTHFR, MTR, MTRR, MTX1, MYLK, NFE2L2,
NGF, NLRP3, NNMT, NOS3, NPHS1, NPPB, NR1H3, NRP1, NSUN2, NUP62, OCM, OLR1, PAX5, PC, PCSK9, PDE5A, PDXP, PECAM1, PGF, PIK3CA, PIK3CB, PIK3CD, PIK3CG, PKM, PLP1,
POLG, PON1, PPARA, PPARG, PPARGC1A, PPP2CA, PRDX5, PRKCB, PROC, PROS1, PTGS2, PTHLH, PTPA, PYCARD, RAC1, RASSF1, RELA, REN, RFC1, S100A4, SERPINE1, SH2B2, SHMT1, SIRT1, SLC12A9,
SLC17A1, SLC19A1, SLC2A1, SLC33A1, SLC46A1, SLCO1B1, SMPD1, SOD1, SOD2, SPINT1, SPP1, SQSTM1, ST14, SYN1, SYT1, TAS2R13, TCN2, TERT, TGFB1, THBD, TIMP1, TIMP2, TLR4, TNF, TNFRSF11B,
TNFRSF1A, TNFSF11, TRIB3, TXN, TYMS, UCP2, VAV2, VCAM1, VEGFA, WNK1, XBP1

Link: https://www.disgenet.org/browser/0/1/0/C0598608
